# Pavement_epithelium

Organism: Homo sapiens
Source: Enrichr library Jensen TISSUES
Set type: genes or proteins expressed in a tissue or cell type
Resource: http://tissues.jensenlab.org/

Genes (28):
DSG2, PKP1, OCLN, KRT13, KRT18, CCDC85C, KRT8, KRT16, KRT14, PKP3, KRT10, IVL, DSG1, EPPK1, CDH17, KRT7, TUBGCP6, DSG3, CDH1, NDUFA12, TJP1, MUC1, KRT4, ZNF124, PLEC,
DSP, KRT19, KRT17
